Organism: Candida albicans SC5314
Source: Gene Ontology annotations
Aspect: molecular function
Evidence codes: IBA biological aspect of ancestor

Genes annotated directly (1):
- FPG1 (Fpg1p): enables, IBA

Further genes annotated to more specific terms (5):
- CAALFM_C208420WA (DNA-3-methyladenine glycosylase II)
- CAALFM_C306400CA (uracil-DNA glycosylase)
- CAALFM_C306530WA (uncharacterized protein)
- NTG1
- OGG1 (8-oxoguanine glycosylase)

GO term: DNA N-glycosylase activity
Catalysis of the removal of damaged bases by cleaving the N-C1' glycosidic bond between the target damaged DNA base and the deoxyribose sugar. The reaction releases a free base and leaves an apurinic/apyrimidinic (AP) site.
Identifier: GO:0019104
Synonyms: DNA glycosylase activity
Parent terms: is a hydrolase activity, hydrolyzing N-glycosyl compounds; is a catalytic activity, acting on DNA
Child terms with annotated genes: mismatch base pair DNA N-glycosylase activity (1); oxidized base lesion DNA N-glycosylase activity (3); alkylbase DNA N-glycosylase activity (1); deaminated base DNA N-glycosylase activity (2)
